# lateral dorsal nucleus

Organism: Homo sapiens
Source: Harmonizome dataset TISSUES Text-mining Tissue Protein Expression Evidence Scores
Set type: tissue
Association: protein-tissue associations from automated text-mining of biomedical literature
Measurement: association by text-mining

A narrow strip of cell groups on the dorsomedial surface of the thalamus. It includes the lateral dorsal nucleus, lateral posterior nucleus, and the PULVINAR. (BRENDA Tissue and Enzyme Source Ontology, BTO_0004350)

Genes (9):
BCHE, HAND2, DDC, RBFOX3, SLC6A4, EDA, SYP, ACHE, TH
